Organism: Homo sapiens
Source: DisGeNET, all sources
Class: Neoplastic Process

Score below 0.1, mostly text-mined (11):
CSF2, LAMC2, BRAF, ALK, CDKN2B, COX8A, TNC, SMARCB1, BCOR, KIAA1549, MIR128-1

Disease: Infratentorial Neoplasms
UMLS: C0021432
